mitochondrial respiratory chain complex assembly
Drosophila melanogaster, Gene Ontology annotations

The aggregation, arrangement and bonding together of a set of components to form a mitochondrial respiratory chain complex or between respiratory chain complexes to form high-order structures.

Identifier: GO:0033108
Parent terms: is a protein-containing complex assembly; part of mitochondrion organization
Child terms with annotated genes: mitochondrial respiratory chain complex I assembly (22); mitochondrial proton-transporting ATP synthase complex assembly (6); mitochondrial respiratory chain complex IV assembly (25); mitochondrial respiratory chain complex III assembly (9); mitochondrial respiratory chain complex II assembly (5); mitochondrial respirasome assembly (4)
Aspect: biological process
Evidence codes: IBA biological aspect of ancestor

Genes annotated directly (1):
- CG4186 (uncharacterized protein): involved in, IBA

Further genes annotated to more specific terms (67):
140up Bcs1 Ccdc56 Cep89 CG10340 CG11562 CG11699 CG11722 CG11825 CG12107 CG12895 CG12935 CG13018 CG13392 CG14483 CG14757 CG15283 CG15386 CG15653 CG17726 CG17734 CG17776 CG17996 CG30373 CG31913
CG3270 CG34117 CG34150 CG34229 CG34242 CG4042 CG42375 CG42376 CG42380 CG42496 CG43346 CG44194 CG4627 CG46459 CG4942 CG5131 CG5569 CG7506 CG8067 CG9921 CIA30 Coa7 Cox11 Cox17 COX6B
ECSIT Egm l(2)37Bb l(2)k14505 l(3)87Df l(3)neo43 ND-18 Nubpl Scox Sdhaf3 sicily Sirup sloth1 sloth2 Surf1 Ttc19 Uqcc1
